Organism: Caenorhabditis elegans
Source: Gene Ontology annotations
Aspect: cellular component
Evidence codes: IBA biological aspect of ancestor; IEA electronic annotation

Genes annotated directly (3):
- B0336.13: part of, IEA; IBA
- gtf-2A2: part of, IEA; IBA
- pqn-51 (Prion-like-(Q/N-rich)-domain-bearing protein): part of, IEA; IBA

GO term: transcription factor TFIIA complex
A component of the transcription machinery of RNA Polymerase II. In humans, TFIIA is a heterotrimer composed of an alpha (P35), beta (P19) and gamma subunits (P12).
Identifier: GO:0005672
Parent terms: is a RNA polymerase II transcription regulator complex; part of RNA polymerase II, holoenzyme
